Transcription factor: L3MBTL4 (L3MBTL histone methyl-lysine binding protein 4)
Species: Homo sapiens
Database: ChEA3 tissue library, lung
Content: genes co-expressed with the factor in samples of this tissue

Co-expressed genes (300):
MTHFR, RP4-796I17.5, MTND2P24, RHBG, NEDD8-MDP1, RP11-1109M24.13, APELA, POLR3K, UPB1, SERBP1P1, BIVM, ZNF577, UROS, TBC1D20, WDR59, NICN1, ZBP1, ZNF587B, SLC37A3, ZNF101, NAP1L6P, POLR2M, RP11-820K3.3, PNISR, CRIPTO,
EFCAB5, APEX2, NPAP1P2, CCNP, MTCO1P53, GALNT9, LAMC3, HES2, DNAAF10, CLDN19, SLC25A41, HGSNAT, HEATR4, FHIP2A, TMEM116, DGCR8, WDR7, COQ4, RP11-1109M24.14, BHMT2, PRKXP1, UNGP1, OR10V3P, SVOP, AC113404.1,
SYT17, KCNT1, PSMB7, PHF12, CTD-2192J16.17, DHFR2, CTD-2528L19.3, CEP135, PCDH11Y, ZNF575, PALM, CRYGS, DOCK8-AS1, KCNAB3, CASQ1, SLC3A1, OLA1P2, SLC9A4, DTWD1, RP11-542C16.2, KREMEN1, RP11-58E21.1, RP11-428G5.7, GEMIN6, TBX19,
RP11-209M4.1, NUDT6, KIAA1614, SLC35G5, RP11-809N15.3, NMNAT1, RADIL, BRCA1, ADGRF2P, LRTM2, FANCE, AGPAT4, WDR73, NLRP8, VAX1, KLB, ARHGAP42P4, NFATC4, CLNK, STEEP1, LSAMP, ZBTB3, CCDC28A-AS1, FYB2, RUSC1,
NRDE2, RP11-791G16.2, RBM3, C19orf25, LILRA2, ANKRD26, MGC2752, HSPD1P6, SLC38A6, MAGEA10, KIAA1755, SLC19A4P, EXO5, LAX1, B3GALT5, CNGA1, NUFIP1, AZI2, ASCC3, GSDMA, ZNF621, RP4-635E18.9, RPL5P4, CEACAM8, CCZ1B,
PLA2G2C, RPSAP36, EIF1AD, EEF1DP3, PCDHA9, PXMP4, PTCD2, SIN3B, MYO18A, GOLGA6L4, UNC45B, NIBAN3, PRKN, ATP2B2, PRKCZ, RP11-570L14.1, RP1-217P22.2, BICRA, MAST1, GOLGA8R, KCNG4, NME6, PLA2G6, CTD-2179L22.1, ZNF257,
RSPO1, DDX50P1, ADGRD2, SDE2, CDPF1, KCTD19, SCN1A, STX8, BORCS7, CDC20B, IL7, IRGQ, CCDC30, PRKRA, ZNF273, BDH1, MRPL48, PDHX, AARD, ZFAND4, FBXO46, TMC7, RSU1P2, MAP3K13, HIC1,
ZNF829, MYT1L, RP11-331G2.6, RUFY3, TMEM145, CD38, SSX5, OR7E94P, RPL26P19, SH3GL1, PCDH11X, TAC4, SPMIP8, MED15P9, DNAH17, NAV2, TET2, HYKK, SH2D3A, RP11-574E24.3, PEX16, ZNF292, ATP6V0A2, RSPRY1, MSRB2,
KLHL8, PNPLA2, ZNF850, SLC1A2, ZFP14, FRRS1L, MC2R, NBPF11, PLA2G4E, LRRC49, FAIM, STKLD1, CLN3, SLC60A2, SYAP1, NTAN1, GSTT4, ELMOD3, TMPRSS11BNL, TMEM236, ZNF713, LMX1B, IQANK1, ZNF644, EHMT1,
TUBB4A, RASL10B, PLA2G4C, COL9A1, CEP89, ZNF85, MYL10, DENND4C, SLC25A45, KCNB1, CYP2B6, AC129778.2, ZNF667, CCDC122, SENP8, LYPD5, C1orf167, ZNF429, MRPS31P5, ATP5MF, KLHL26, ZNF670-ZNF695, ZC3H12B, C2orf92, GARRE1,
N4BP2L2, GIMAP2, RPS6KA5, CASP10, MYO15A, METTL25, RASGRP3, CA5A, RP11-270M14.1, CCDC158, SERPINA10, CRACR2A, FAM149A, INTU, PPARA, INPP5B, CEP78, SLC26A8, RP11-44D5.1, POLR2J2, CACNB4, F8A1, GOLGA8B, ARL14EP, C15orf40,
MANSC1, ZNF43, FHIT, TNRC6A, CYP8B1, GSTM2, PDE6A, PMM1, LINC03042, MLANA, PLEKHD1, ZNF99, ANKS4B, SNX29P2, MAPDA, PTK6, H3P16, ANG, XRRA1, FAM153B, KSR2, MOV10L1, KIF5A, ZBTB8B, GOLGA8J
